microRNA set: GO0012505 endomembrane system
Species: Homo sapiens
Database: miEAA, miRWalk GO mature

microRNAs (102):
- hsa-let-7a-5p
- hsa-let-7b-5p
- hsa-let-7c-5p
- hsa-let-7d-5p
- hsa-let-7f-5p
- hsa-miR-1-3p
- hsa-miR-100-5p
- hsa-miR-101-3p
- hsa-miR-103a-3p
- hsa-miR-106b-5p
- hsa-miR-107
- hsa-miR-10b-5p
- hsa-miR-122-5p
- hsa-miR-1224-3p
- hsa-miR-1229-3p
- hsa-miR-124-3p
- hsa-miR-125a-3p
- hsa-miR-125b-5p
- hsa-miR-128-3p
- hsa-miR-1303
- hsa-miR-130b-3p
- hsa-miR-132-3p
- hsa-miR-133a-3p
- hsa-miR-135a-5p
- hsa-miR-144-3p
- hsa-miR-148a-3p
- hsa-miR-148b-3p
- hsa-miR-150-5p
- hsa-miR-155-5p
- hsa-miR-15b-5p
- hsa-miR-16-5p
- hsa-miR-17-5p
- hsa-miR-181a-5p
- hsa-miR-181b-5p
- hsa-miR-183-5p
- hsa-miR-186-5p
- hsa-miR-18a-5p
- hsa-miR-192-5p
- hsa-miR-193b-3p
- hsa-miR-195-5p
- hsa-miR-196a-5p
- hsa-miR-19a-3p
- hsa-miR-19b-3p
- hsa-miR-204-5p
- hsa-miR-20a-5p
- hsa-miR-21-5p
- hsa-miR-215-5p
- hsa-miR-218-5p
- hsa-miR-221-3p
- hsa-miR-222-3p
- hsa-miR-23b-3p
- hsa-miR-24-3p
- hsa-miR-25-3p
- hsa-miR-26b-5p
- hsa-miR-27a-3p
- hsa-miR-27b-3p
- hsa-miR-296-3p
- hsa-miR-30a-5p
- hsa-miR-30b-5p
- hsa-miR-30c-2-3p
- hsa-miR-30c-5p
- hsa-miR-30d-5p
- hsa-miR-3176
- hsa-miR-32-5p
- hsa-miR-320a-3p
- hsa-miR-324-3p
- hsa-miR-328-3p
- hsa-miR-331-3p
- hsa-miR-335-5p
- hsa-miR-339-5p
- hsa-miR-33a-5p
- hsa-miR-340-5p
- hsa-miR-342-3p
- hsa-miR-34a-5p
- hsa-miR-374b-5p
- hsa-miR-375-3p
- hsa-miR-423-3p
- hsa-miR-423-5p
- hsa-miR-454-3p
- hsa-miR-483-3p
- hsa-miR-484
- hsa-miR-494-3p
- hsa-miR-503-5p
- hsa-miR-513a-5p
- hsa-miR-548b-3p
- hsa-miR-615-3p
- hsa-miR-652-3p
- hsa-miR-7-5p
- hsa-miR-744-5p
- hsa-miR-766-3p
- hsa-miR-877-3p
- hsa-miR-877-5p
- hsa-miR-9-5p
- hsa-miR-92a-3p
- hsa-miR-93-3p
- hsa-miR-93-5p
- hsa-miR-935
- hsa-miR-941
- hsa-miR-96-5p
- hsa-miR-98-5p
- hsa-miR-99a-5p
- hsa-miR-99b-5p
